# guanyl nucleotide binding

Organism: Aspergillus nidulans FGSC A4
Source: Gene Ontology annotations
Aspect: molecular function
Evidence codes: IEA electronic annotation; IMP mutant phenotype

Binding to a guanyl nucleotide, consisting of guanosine esterified with (ortho)phosphate.

Genes annotated directly (3):
- ganB: enables, IEA
- fadA: enables, IMP PMID:8895563; IEA
- ANIA_03090 (guanine nucleotide-binding protein subunit alpha ganA): enables, IEA

Further genes annotated to more specific terms (94):
- aspB (septin aspB)
- ANIA_00634 (ADP-ribosylation factor family protein)
- ANIA_03434 (putative RAS small monomeric GTPase)
- ANIA_00692 (Ygr210 GTPase family protein)
- ANIA_02438 (GTPase GPN2)
- ANIA_04470 (translation initiation factor eIF2 subunit gamma)
- ANIA_01309 (uncharacterized protein)
- rasA (Ras family GTPase rasA)
- ANIA_06330 (elongation factor 2)
- ANIA_10535 (translation initiation factor 2)
- mef2
- aspD (septin CDC10)
- ANIA_04038 (translation initiation factor eIF5B)
- ANIA_05912 (Arf family GTPase ARL1)
- arfA (ADP-ribosylation factor arfA)
- ANIA_05020 (Arf family GTPase arfB)
- ANIA_05482 (Ran GTPase)
- ANIA_02474 (Rab family GTPase rabX)
- aspC (septin aspC)
- ANIA_04218 (translation elongation factor EF-1 alpha)
- ANIA_02244 (putative GTP binding protein (Gtp1))
- ANIA_04281 (Rab family GTPase ypt1)
- ANIA_02263 (ribosome biogenesis GTPase LSG1)
- aspA (septin aspA)
- ANIA_08023 (dynamin-like GTPase VPS1)
- ANIA_04708 (putative GTPase MTG1)
- ANIA_09072 (Rab family GTPase rabF)
- tubB
- ANIA_10003 (putative GTP binding protein (GTPBP1))
- ANIA_03842 (Rab family GTPase rabB)
- ANIA_00347 (Rab family GTPase rabE)
- ANIA_03171 (putative Rho-like small GTPase)
- ANIA_03934 (ADP-ribosylation factor-like protein)
- racA (Rho family GTPase racA)
- rasB (Ras small monomeric GTPase RasB)
- ANIA_10691 (putative dynamin GTPase)
- sey1 (dynamin-like GTPase SEY1)
- guf1
- mpg1
- ANIA_05819 (Signal recognition particle receptor subunit beta)
- ANIA_00953 (GTR/RAG family Ras-related GTP-binding protein)
- rhoC
- ANIA_00449 (putative Ras guanyl-nucleotide exchange factor RasGEF)
- avaA
- ANIA_05327 (dynamin family protein)
- rho3 (Rho family GTPase RHO3)
- ANIA_06897 (mitofusin)
- ANIA_03328 (uncharacterized protein)
- ANIA_01912 (putative dynamin GTPase)
- ANIA_05865 (putative GTPase NOG1)
- ANIA_05106 (Rab family GTPase rabT)
- ANIA_05082 (uncharacterized protein)
- ANIA_03156 (translation initiation factor eIF2 subunit alpha)
- ANIA_07602 (Rab family GTPase rabC)
- ANIA_01093 (dynamin-related GTPase MGM1)
- ANIA_01666 (putative GTPase NOG2)
- ANIA_00889 (GTP-binding protein Obg)
- ANIA_01215 (RNA-binding GTPase)
- srgA (Rab family GTPase SEC4)
- mef1
- ANIA_01084 (translation elongation factor Tu)
- ANIA_02107 (uncharacterized protein)
- ANIA_08874 (dynamin-related GTPase DNM1)
- adB (adenylosuccinate synthase)
- ANIA_07206 (Ras family GTPase TEM1)
- rai1
- ANIA_08796 (Rag GTPase GTR1)
- rho2 (putative Rho GTPase Rho 2)
- rhbA (putative GTPase rhbA)
- ANIA_10627 (tubulin alpha chain)
- ANIA_02063 (putative translation elongation factor EF-1 subunit)
- ANIA_04080 (GTP-binding protein RBG1)
- tubC
- mipA
- ANIA_06627 (Signal recognition particle receptor subunit alpha)
- ANIA_08270 (uncharacterized protein)
- ANIA_05518 (translation initiation/elongation factor MRX8)
- ANIA_04685 (putative RAS small monomeric GTPase (Rsr1))
- ANIA_05536 (GTPase NPA3)
- cdc42 (Rho family GTPase cdc42)
- benA
- ANIA_01322 (putative dynamin family GTPase)
- rhoA
- ANIA_02080 (translation termination factor GTPase eRF3)
- sar1 (Arf family GTPase sarA)
- tubA
- ANIA_08246 (signal recognition protein srpA)
- ANIA_06522 (tRNA modification GTPase)
- aspE (septin)
- ANIA_06334 (GTPase BMS1)
- gem1 (ERMES complex Ca(2+)-binding regulatory GTPase GEM1)
- ANIA_04915 (Rab family GTPase rabA)
- ANIA_10170 (YchF/Obg family ATPase)
- ANIA_01408 (116 kDa U5 small nuclear ribonucleoprotein component)

Identifier: GO:0019001
Parent terms: is a purine nucleotide binding
Child terms with annotated genes: guanyl ribonucleotide binding (97)
